Relations of Homo sapiens PHF23 in MSigDB transcription factor motif sets, through Pathway Commons

PHF23 has its expression controlled by BACH1; BPTF; E2F1; ELK1; FOXO4; GABPA; GABPB1; GABPB2; GTF2A1; GTF2A2; IRF1; ITGAL; JUN; KAT2B; NFE2; NFE2L1; NRF1; PAX4; PBX1; PITX2; REPIN1; SP1; TFAP4; ZBTB14.